Organism: Homo sapiens
Source: Harmonizome dataset DisGeNET Gene-Phenotype Associations
Set type: phenotype
Association: gene-phenotype associations curated from genetic association studies
Measurement: genetic association by data aggregation from genome-wide association and other genetic association studies

Genes (28):
- ADIPOR1 (adiponectin receptor 1)
- ADIPOR2 (adiponectin receptor 2)
- AR (androgen receptor)
- BMAL1 (basic helix-loop-helix ARNT like 1)
- CACNA2D2 (calcium voltage-gated channel auxiliary subunit alpha2delta 2)
- CCN2 (cellular communication network factor 2)
- CEBPA (CCAAT enhancer binding protein alpha)
- CEBPB (CCAAT enhancer binding protein beta)
- CYP17A1 (cytochrome P450 family 17 subfamily A member 1)
- CYP19A1 (cytochrome P450 family 19 subfamily A member 1)
- DHFR (dihydrofolate reductase)
- ESR1 (estrogen receptor 1)
- ESR2 (estrogen receptor 2)
- FSHB (follicle stimulating hormone subunit beta)
- LEP (leptin)
- LEPR (leptin receptor)
- LHB (luteinizing hormone subunit beta)
- LIF (LIF interleukin 6 family cytokine)
- MAPK1 (mitogen-activated protein kinase 1)
- MAPK3 (mitogen-activated protein kinase 3)
- MTHFR (methylenetetrahydrofolate reductase)
- NR1I2 (nuclear receptor subfamily 1 group I member 2)
- NR2F2 (nuclear receptor subfamily 2 group F member 2)
- NR5A2 (nuclear receptor subfamily 5 group A member 2)
- PAPPA (pappalysin 1)
- PRL (prolactin)
- SMO (smoothened, frizzled class receptor)
- TP53 (tumor protein p53)

Gene set: Female Sterility
Link: https://www.disgenet.org/browser/0/1/0/C0917730
